Organism: Arabidopsis thaliana
Source: AGRIS AtRegNet

Unconfirmed direct targets, activated, PMID 25265867 (1):
VND7

Transcription factor: AT1G69580
